microRNA set: CGUGCUG
Species: Gallus gallus
Database: miEAA, miRBase Seed family mature

microRNAs (1):
- gga-miR-1754-5p
